Organism: Mus musculus (genes given as human orthologs)
Source: Harmonizome dataset Allen Brain Atlas Adult Mouse Brain Tissue Gene Expression Profiles
Set type: tissue
Association: gene-tissue associations by differential expression of gene across tissues
Measurement: gene expression by in situ hybridization

High expression (1267):
SKP2, TAS2R4, SLC18A3, PREPL, CSNK1D, ANXA2, FAIM, CEP290, NANOS3, ENY2, PSMA6, PLAA, RABAC1, GPATCH2L, USP5, ANKRD35, B4GALNT3, MSN, CLYBL, C1orf53, LOC101928991, GATAD1, FNDC4, SLC71A1, STK38L,
HYPK, ADAMTSL2, SYNC, NOX3, GYG1, PPIL1, UTS2B, LAYN, DDX49, SUSD2, PSMD13, UBFD1, VIT, IFT46, AGBL1, DPYSL3, PTF1A, ATP9B, KIF3A, A4GALT, CRK, TRIM16, GGA2, RNF20, TOM1L2,
METTL26, DNAJB7, NLRP3, MCTS1, SLC6A15, CPT1A, LRIF1, COLGALT2, HSPB1, SEL1L, ITGB1, IDH1, PRDX6, ATG12, KRT32, ACLY, POGLUT1, F7, MGAT4A, AZIN2, ZNF91, C2CD2, MTOR, LRP2, TSPYL5,
CYB5R1, MCAM, VDAC3, COPS5, DENND3, NANOS2, ENSA, MYOM2, KLC4, ACADS, PCGF3, MMP27, OAT, PHOX2B, DNAI2, GALNT15, ATP5MK, LOC100132146, XCL1, LGALS1, C5AR1, AHNAK2, KXD1, CLASP1, DNAJC25,
RHAG, EIF1B, MAP2K2, FARSB, UBXN11, NFYB, IRAK4, SPDL1, LIFR, NME2, COQ6, SLC5A7, IDO1, RUNX1, MRPL19, PGD, DTNBP1, CST11, NCAPH2, CDA, SLCO6A1, ILRUN, RPL7A, ANO10, RERE,
MTBP, UTP14A, BRMS1L, ATP6V1A, COPA, VSX2, TMEM43, CXCL3, COPS3, TMEM87B, VPS41, CCDC178, PTPN18, HNF1B, STAT3, BRDT, ETNK2, KDM2A, ACADM, STX7, TCEANC2, SLC25A17, PROS1, PIRT, UBXN7,
GPR171, IFT70A, ADGRF1, DNAI3, LGALS8, POMGNT2, CDK5RAP1, SLC5A1, GAL, IER3IP1, BEAN1, PPT1, CYBC1, LRRC14, PGF, HEXIM1, DHDDS, PPIP5K2, CCDC13, HS1BP3, PNPLA7, BACE1, ORC2, OSTC, ZFX,
ATG4B, PCYT1A, MORC3, DRC2, HOXA3, TYR, RET, CNR2, ADAMTS20, KIF1A, CNTRL, HADHA, ZNF648, SGPL1, AFF3, PRUNE2, TTC39A, OPHN1, IZUMO1R, FUT4, NSDHL, PFKFB3, DRC10, PTDSS1, MEP1B,
ANKRD55, HDAC2, MAPK3, PNPT1, CLCN5, ATP1B4, COP1, SRP14, CDKN2D, CIAPIN1, USP14, LRRC8E, NAP1L5, BMPR1B, MFAP3L, MMAA, SMG6, AGO2, CD109, NPLOC4, AXDND1, CARD19, AIFM2, ZNF688, TDRD7,
SEMA3D, CFAP221, DCPS, FLOT2, DHX29, PBRM1, ZNF438, KCNJ14, LNPEP, PDCD11, LIG3, MYB, SACK1E, FBXL17, EXOC5, CALCB, CDC14A, ENDOG, PDE7A, TUBB1, TAGLN2, LOC728392, HIF1AN, DTNA, CENPP,
SLC10A4, NDUFA7, ABCC8, IFT54, RBMS3, GNS, CYP51A1, SLC26A1, AMN1, DHRS1, SNX32, PIP4P2, TTLL6, GPSM3, CFAP157, AGTPBP1, NEK7, TXNRD3, SERPINA3, BTBD1, CFAP69, CUL9, CCAR1, TYK2, LIMS2,
ATG16L1, BCAM, SCG3, TXNL4B, GLYR1, H1-8, PPM1H, IMPA1, UROS, UBXN10, SYN3, SPEN, GRSF1, COQ3, DFFA, PTAFR, RHOA, ZMYND8, MAFG, YWHAZ, FOXI1, LMF1, KLHL18, NDRG2, USP7,
ACP1, PKNOX1, SEMA6D, RBM3, CFAP36, SEC61G, RPAP1, RPL15, BMPER, SLC38A12, ELP3, CRKL, MDC1, TBX6, VPS37B, LNPK, HSPB6, LSM14B, SCRIB, ASAH2, POLR1C, ITFG2, UBA2, MAP4K2, ODAD3,
HDHD3, NUCB1, WNT7A, LAX1, NUDT12, PPP1CA, OXA1L, MAP4K5, SNX14, CAMTA1, SEC23A, SREBF2, CD81, STX8, CLTA, AGTR2, TMEM216, DAPK3, FGF20, TBL1X, LOC101929469, CFDP1, RUFY4, ZSWIM2, CHODL,
BMP5, TYW1, BPHL, WDFY2, NHS, EXOG, NAA10, KLHL9, MIMS1, GSTO1, SLC8B1, MARK4, SCEL, IDUA, ZNF32, MAPRE3, WDR74, GPAT4, PINX1, ABCC2, PTPRT, PIK3CB, NSMCE4A, ARL6, GJA8,
BMX, GIMAP4, DNMT3B, SYNJ2BP, PANK4, NDUFAF1, CNMD, TAF11, PPP2R1B, LMX1A, AKNA, PGAM1, NCBP2, NCCRP1, UBE4B, LRP1B, MFSD12, COX6B1, SLC9D1, PRPH, C10orf88, MPP4, FBXO42, HAUS1, NRF1,
CSNK1G3, ODAD2, CLTC, UNC93A, SLC16A5, ELAC2, SLC4A8, REEP1, PCBD1, MLANA, TRAPPC5, NINJ1, RAB6B, TMEM250, ALOX12, CDC5L, TRAF3, CLIC5, NCOA4, PFN1, PTGS1, C18orf32, PSMD12, ISOC1, S100A10,
DRG1, PRDM14, LGI3, FAM217B, IHO1, GLT1D1, RALGAPB, SLC35A3, ZNHIT1, SGCZ, SDHD, ABCA7, MMP23B, CAPRIN1, G3BP2, SKAP1, EIF3D, SFMBT2, MED18, AOC2, PLIN2, CUL4B, EIF2S3, LRSAM1, HSF4,
MICU2, UCK1, SLC7A1, ZC2HC1A, LRRC8C, PNPLA6, CREBRF, CCR6, SOD1, MPZ, ACTR10, TRAPPC11, TBC1D9B, ONECUT2, MVD, PGM1, SPOPL, PTK7, PTX4, BACH2, SPRR1A, PIGT, DBH, PCSK7, IL20RA,
SMIM1, KCTD10, RB1CC1, REX1BD, SLC68A1, FGF1, ATG5, SNRPD3, SPATC1L, NUDT18, FAM234A, USP54, COPS6, PARN, BICD1, TGIF2LX, LIM2, ATP6V1G1, HOXC6, CORO2A, GFER, WWP1, RAD50, SGO2, SIX6,
HOXB4, GPR150, ALX1, TM6SF1, CRADD, TTC23, PTPN20, ANKS1A, TFRC, DNAJA1, IDH3G, COL5A3, MIP, ESPL1, FAM217A, SLC25A46, NDUFA10, HPS3, LEPROT, DENR, CHMP2A, RNF103, ETHE1, TRAPPC3, SPCS2,
EHD4, LIMS1, GOLPH3L, ACADL, STARD4, KRT28, MRPL54, SNX6, GFRA3, HOXA4, GCNT2, PPIA, LONP2, ASXL1, HSF2, DEGS1, GPR75, ZNF750, HTRA1, ARFGEF2, RPS19BP1, LEPROTL1, ZNF474, CC2D1B, SGPP1,
NAE1, BAZ2B, LRRC34, F9, LFNG, ZNF296, MAB21L2, AIF1, XK, MICAL1, TMCO1, TBC1D21, CTDSPL, AKAP6, ASCC1, PACRG, JAK1, SYT8, RPS2, SNX29, STAT2, TSPAN3, PSENEN, TXNRD1, SC5D,
DQX1, TMPRSS11F, ZC3H6, KCNA5, PSMC6, TNS2, P2RX6, PM20D2, SH2D1B, TPPP3, CCNDBP1, TAGLN3, ARFGEF1, AK3, SULT4A1, VWA8, GSTM4, SNX5, ALDH1B1, CNN3, RFC3, CDKN2B, TARS2, CDS2, HARS1,
MGAM, LMBRD2, MED8, NFATC2IP, LRRC10B, DRC9, KLHL14, TCF19, HIRA, CLDND1, TMIGD1, CD55, LPAR3, ARF4, SCN9A, URGCP, SNRNP35, CAPN1, OPRL1, CTTN, PTOV1, HYAL2, FIMP1, PPP1R3F, PDK4,
DDX10, MSRB3, TMEM35A, UHMK1, MSTO1, EBF2, TROAP, GABRA6, UFD1, RTL8C, PPIL6, FLII, UIMC1, RNF41, PAN2, BLM, OPN4, ARL2, ZNF516, PTPRA, LCMT2, C19orf44, SNX22, IKZF2, TRAPPC1,
INSIG1, ZDHHC2, GSPT2, MSMO1, LRFN4, UTP15, STK32A, ARHGAP42, ARMC6, ZNF786, M6PR, TRIM26, CAPG, GOT2, ZC3HAV1L, PAM16, VPS26C, TMEM114, SLC29A4, USP8, ITPR3, TPP2, ABT1, CLCA4, CREB1,
NUDCD1, CYP17A1, CSPP1, LRRC14B, NR1I3, SPTA1, SUN2, STMN2, NUS1, ANKRD28, FOXD3, ELMOD3, PREB, NDUFS8, TRMT112, CEP57, RGS9BP, FAM124A, FPGT, COMMD9, TRPM5, UBA1, PDCL3, PLEKHM1, UBAP1,
IPO8, ZFYVE9, IRF9, PALM3, VEGFB, UBR4, B4GALT5, MYRFL, BCHE, AVL9, NYAP2, EHD3, SUPT3H, MANBAL, RBM19, HOXC4, SNX3, SLC22A13, LMAN2, CHRNA3, TSSC4, FLI1, PIGK, PCBP3, CNGB3,
ZNF217, SEMA6A, BSCL2, B3GAT3, PRMT7, CEACAM1, TRAF3IP3, NOX1, G0S2, STX2, CDC14B, CASC3, STIP1, FECH, GPRIN2, CEP120, CIAO1, NDUFS1, DHRS13, PSMD1, WDR45, GAB2, SLC38A9, MRPL45, RBM44,
FIGLA, DHX57, KCNJ8, RECQL5, UTP3, SLC12A7, INTS8, SEC24A, ZBTB21, ARID5B, NKIRAS1, ZNF354B, PDGFD, GTSE1, MICOS10, DTD1, ANXA5, BANF2, TMCC2, SRD5A3, LSM12, GRB2, ATE1, ENO4, TMEM185A,
DYNC1H1, NDUFB4, CCDC177, SCTR, RAB7B, PAG1, TSHB, MAPRE1, TAF2, IQCF5, ITGA3, NKAIN3, PALB2, DRAP1, APMAP, FGF13, UTS2, HOXB5, ADGRG4, NDUFAF8, MDGA1, GPX1, C8B, KANK1, ATG2A,
KRT35, GNAZ, HMGA1, GCNT3, BCAT2, GMPPB, HOXA2, APEH, PIK3R5, UNCX, TAF13, CNDP1, REM1, KIZ, WDR27, LPIN1, MRPS18A, DBNL, HPRT1, IGDCC4, SH2B2, GPER1, PPP2R2B, CD300LG, ZFP1,
RHCG, MAD1L1, EDIL3, POLDIP2, DENND5A, DCAF4, YIPF1, HELT, ALDOA, BECN1, UBE2Z, NPHP4, BPNT2, VDR, MNX1, MCF2, PSEN1, ATRAID, NOL10, DNAJA2, RPS28, BLMH, IMPDH1, CD48, NFAM1,
ATP2C2, CHLSN, LRP11, MED4, TMTC1, AKR1B1, MBD2, GNG12, A2M, SPATA20, BSDC1, STK4, CRAT, GAB3, ALKBH2, PLOD1, NFIA, ERN2, ESF1, SMAD1, OR51S1, ZNRD2, UBE2V1, KLHDC2, CRIPT,
PDE12, UBE2E2, GPR62, WDR89, CLCN6, WIF1, MPP1, TSLIG1, GPR152, GREB1L, AOPEP, PCGF5, CDC42BPB, SLC35F3, PYGO2, CIMAP1A, MAN1B1, BLOC1S1, MARCHF8, BTG4, RYK, NOP53, ZBBX, CKLF, FABP5,
TSC22D2, GNAI3, ZC3H12C, KANSL2, ATIC, ZFP2, NUDCD3, HLX, ABHD8, KLKB1, PARPBP, MPDZ, CABYR, MTHFR, CNGA4, SMIM23, WDHD1, AARS1, YIF1B, GSR, NUP133, FADS3, B3GNT4, FRS3, NYAP1,
ANO6, ADAM19, SFN, WWOX, DPYSL5, LRRIQ4, ABCA5, HCN3, CFAP100, ZNF76, LETM1, AK9, SCOC, AQP5, C20orf173, BOC, ACOT8, GPX3, STARD13, ACSL3, LMO2, PPP1R14B, IHH, CCSER2, TNFSF8,
TEFM, APC2, TRAP1, LTO1, EEF1D, OGDH, UXT, CCDC47, TMEM242, CEP126, FSD1, LHX4, IFT52, DPH7, PELI3, TM4SF1, SYPL2, TAF12, ZNF652, KLHL25, ALOXE3, GTF2F1, ANTKMT, ELMO3, CEP162,
INSL6, PAK2, MICB, JKAMP, ELF4, RNF38, RALGPS1, ITGA11, OR10C1, LETMD1, AP5S1, ZMYM4, ESYT1, DIPK1A, NAA80, SLIT2, THUMPD2, CAPN3, MAPK14, RNF215, VSIG10L, SACK1H, FGFR1, ZNF773, RSPO2,
USF3, TMF1, CAST, CREG2, TRAPPC4, TTC34, RPL23, MMUT, GGA3, VAPB, TBX10, COG7, NDUFB8, TSR3, NPC1L1, TFAP2A, TMEM230, PLXNB3, MAP2K4, TTC39B, STAP1, NEURL3, SLC45A1, STX1B, ALOX5,
KCNG1, NDOR1, BCL6B, BRF2, KCTD8, IQCH, NAA50, PDCD6IP, GRK2, PRKRA, KLHL34, HOXB6, APCS, SLC35E3, MSL1, HEXA, NFAT5, PSMB6, ADD2, PDCL, SLC34A1, AP1G2, COX7B, RNASEH2B, ADRA1D,
SQLE, CENPL, DRC7, TEDC1, CMIP, CCDC57, RHOQ, KCNJ16, CYSLTR1, SNRPD2, ACSS3, HOXB2, SEMA4F, ZNF503, FEZ1, EIF4A3, IL17RC, SLC6A16, PTPN14, IMMP2L, ACSL5, SRPRB, ARID1A, C1QTNF9B, ARF5,
ZFAND5, RARRES1, CBFB, KIRREL2, RTCB, TBP, C1orf159, EMD, MVK, MORN4, CD46, SLC25A31, TRAPPC8, ZFP36L2, TXN2, LRRC49, SOX12, NOL3, AFG1L, GMPPA, CASS4, USP9X, ZFHX4, ZMAT3, TDRP,
HDAC6, PLA2G6, MEPE, PLIN1, KIAA2013, IL6ST, MYH7, RPL12, EEF1E1, SIGLEC9, PID1, FHIT, DYNC1I1, FAM170A, PFDN1, SURF1, MTREX, AHNAK, BIN3, SLC6A2, A3GALT2, RYR3, TEX44, SLC38A4, GLDN,
PSME4, GPT2, BCAT1, TNFAIP6, MTF2, DNAH6, EIF4A1, ATP6V1H, TSHZ2, CYP11A1, RPS19, ZNF235, SLC2A4, NTRK3, NDUFA8, FBXO27, SLC35B3, LAD1, HTT, KCNE2, UTF1, EPPIN, SH2D1A, PLAAT1, OLFM2,
SLC9B2, SNAP91, NDUFA6, SRR, CDH1, MOV10L1, XYLT2, EEF2KMT, TMPRSS5, PDCD10, CAPN2, DNASE1L1, SLC35F2, GTF2H4, FBXO44, IFT122, MYOF, MGA, CIB4, BLTP3A, THOC2, MPND, BIRC5, HUNK, KDELR2,
CPA6, SMIM12, PQBP1, IL6, RLIG1, RPGRIP1L, BCORL1, NDUFAF2, MYEF2, ATMIN, AKR1C3, FMC1, ISG20L2, HCN1, PLD5, DLC1, CAMSAP3, CUL4A, HNRNPUL2, URM1, EYA2, ZDHHC3, BTK, HPN, BDP1,
CASQ1, EDEM1, FAM120A, FBXO28, XKR5, DHRS7C, OR52H1, MORC2, TOMM40L, ZDHHC21, SYCE1, ASB11, SOS2, NFIC, EPB41L3, SERINC3, LYPD4, PEX11B, TSPO, GKN2, BTBD7, TMEM62, EGLN3, UGCG, PDGFA,
SLC2A9, UPF3A, TBC1D31, SLC38A2, UBASH3A, CBX8, MRRF, RPL8, NR1H2, CEP68, MCM4, NDUFA1, LCN6, MAGEE2, RTRAF, TNFRSF13B, STRAP, SRPRA, IRF1, OTP, PRXL2B, CYTIP, EPS15L1, ADRM1, NDUFB6,
KLHL15, CACYBP, DDX20, HCRTR2, ARB2A, PRDM10, PI15, TCFL5, KIF2A, ZNF208, OR52D1, SCNN1G, RPS6KL1, FCF1, ERICH3, GOLGA7B, OSGEPL1

Low expression (345):
CCDC110, ZFAND6, CAND2, CARS1, ASPH, ECHDC1, B3GNT3, MMADHC, FAM167B, WDR45B, GAL3ST1, CXXC1, NXT1, RCE1, IP6K3, DCAKD, UBE2I, VCF1, AZGP1, BHLHE23, PLSCR1, EIF4E3, DENND1C, CWC27, CCDC198,
LEMD2, SLC25A41, IKBIP, ING2, CD7, C1RL, WDR43, TMEM71, OR10V1, TERT, DNMT3L, CD63, NOL4L, PWWP2B, MPRIP, FBXO43, PLCL2, IDNK, ANXA13, FCRLA, ZNF287, MUC20, MDFI, ZGRF1, CFAP95,
CALHM2, PRR14L, SCLY, ZNF275, MAD2L1BP, JPH2, AEBP2, LRRC2, MMP12, APIP, RBM12, PTPRN2, CRIP3, DHX32, MED13L, PLCH2, F3, GULP1, CA13, ARFGAP1, TMEM168, TRIT1, SS18L2, CD86, RBM45,
KY, DCLK1, PM20D1, ADRA2C, TBC1D16, BRK1, NARF, UPB1, LTV1, CPN1, GAPVD1, IQGAP3, MCCC2, IQCC, CHAF1A, GGA1, SPRED1, PCDHB15, MTA2, SH3D19, ARMCX1, CNIH4, TEX35, DHX34, ERI2,
NDUFAF3, LOC100506944, MTG2, DNAJB11, B3GAT1, TAOK1, FAM13C, INTS4, MAF1, BORA, USP2, INCA1, TMEM161B, VSIG4, SH3BP2, DDX21, SERPINA6, PIWIL1, ARFGAP3, PHF14, G6PC1, UBE2D3, C17orf58, CCDC148, KLHL40,
CDKN1B, ZNF644, JDP2, COTL1, ACSS1, ALG8, ISCA1, MATR3, LPXN, AASDH, GIN1, PLA2G2E, DEF8, PHAF1, WDR26, GLI1, MRPL30, ZFP28, RAD51D, MEF2D, SETX, SMPD2, CTC1, SEC14L2, ZAP70,
DYNC2LI1, FKBP1A, PPL, FAT4, FOXJ3, SSH1, GALNT2, KCNK10, XRCC1, CUL3, FAM32A, WIPI1, TAFA3, USP20, SACK1G, MRPL16, FTSJ1, NLRP6, PPP6R2, WDR37, NELFB, ZNF169, PALM, C9orf78, EIF4E,
HSBP1, RASGEF1B, SIMC1, ROBO4, ZFP36, ACOT2, WIPF1, MRPS16, HLTF, WIPF2, YPEL2, BOD1, REV1, HEY2, POLR1G, NCEH1, FLCN, RRN3, B9D1, RPAIN, STIM1, SLAMF6, AADAT, BORCS7, AVEN,
SUZ12, COPE, KRT13, KCND3, STAMBP, BMP15, CIRBP, MTARC1, MSX2, RAMAC, RAP2A, ZNF473, BNIP2, CLTRN, UBE2M, TMEM167B, EIF3I, TIMMDC1, EPHA5, NPL, PEX10, NONO, XPO6, KLF3, NCBP3,
RPE, TMC3, LARP4B, THAP11, ZHX2, HSF5, VPS9D1, NINL, C1orf198, KBTBD7, ZNF518B, ISL2, SRRT, KIF3B, C6orf47, SIRT7, SSTR4, TRIM6, SLC27A5, RNF214, OR1N2, BBS9, ZBTB38, GRAMD1A, OLFML3,
ARPC3, TMEM174, XCR1, LIPN, MAGI2, FGG, COL13A1, MPG, RSPH6A, MIF4GD, CDK12, IGFBP4, HAUS5, ALAS1, EFHB, KCNC1, GPR162, RNFT1, XRCC6, MFGE8, SFI1, TTN, CLCC1, CORT, OBSCN,
ALKBH8, TSNAXIP1, GDF1, PHF5A, TEX13A, COG2, TMT1B, KRIT1, PTP4A1, SPATA6, RBM28, ATXN1, CTSF, CASTOR1, FERD3L, TFEB, COMMD3, RNF126, SUGCT, SLC39A13, SMAD7, DGAT1, RFX1, FAM171A2, SNRNP70,
GGCT, OLR1, ST6GALNAC1, ANKDD1B, KCNK5, LTB4R, PRXL2A, FGA, FOXP4, UBP1, SELENOS, HRAS, SALL1, TBCCD1, PITPNM1, TM4SF5, TAS2R14, RBM8A, DCAF13, KIAA1191, NHERF1, RNF122, DNASE2B, DUSP5, AIRIM,
C6orf62, HLA-A, ZNF692, MYO5C, ANKRD40, ANKS1B, EDARADD, HOXB1, CDC42SE2, PEX3, PLEKHF1, B9D2, MAT2A, TOGARAM2, DLG4, RAD51B, CORO1B, CTDSPL2, IGFBP2, GOPC

Gene list: periventricular stratum of r10Lim
